Compound: VUANT1
Species: Homo sapiens
Database: Probes & Drugs

Targets (10):
- ALDH1A1 (aldehyde dehydrogenase 1 family member A1): biochemical pActivity 4.5
- AMPC: biochemical pActivity 6.2
- FFP: biochemical pActivity 4.4
- FTL (ferritin light chain): biochemical pActivity 4.85
- KMT2A (lysine methyltransferase 2A): biochemical pActivity 4.45
- MEN1 (menin 1): biochemical pActivity 4.45
- PKM (pyruvate kinase M1/2): biochemical pActivity 4.45
- POLB (DNA polymerase beta): biochemical pActivity 4.35
- TGR: biochemical pActivity 4.85
- TSHR (thyroid stimulating hormone receptor): biochemical pActivity 4.5
